# triacylglycerol lipase activity

Organism: Dictyostelium discoideum
Source: Gene Ontology annotations
Aspect: molecular function
Evidence codes: IBA biological aspect of ancestor; IEA electronic annotation

Catalysis of the reaction: a triacylglycerol + H2O = a diacylglycerol + a fatty acid + H+.

Genes annotated directly (3):
- DDB_G0289259 (hypothetical protein): enables, IBA
- DDB_G0292774 (hypothetical protein): enables, IBA
- dgat1 (diacylglycerol O-acyltransferase 1): enables, IEA

Identifier: GO:0004806
Synonyms: TAG activity; triglyceride lipase activity
Parent terms: is a lipase activity; is a carboxylic ester hydrolase activity
